intracellular chloride ion homeostasis (GO:0030644)
Rattus norvegicus, miEAA, GO Annotations indirect mature

microRNAs (3):
rno-miR-21-5p, rno-miR-92a-3p, rno-let-7i-5p
